Organism: Homo sapiens
Source: Enrichr library Azimuth 2023
Set type: marker genes of a cell type
Resource: https://azimuth.hubmapconsortium.org/

Genes (9):
- CD4 (CD4 molecule)
- B2M (beta-2-microglobulin)
- ITGB1 (integrin subunit beta 1)
- FGFBP2 (fibroblast growth factor binding protein 2)
- IL32 (interleukin 32)
- GNLY (granulysin)
- NKG7 (natural killer cell granule protein 7)
- CST7 (cystatin F)
- GZMA (granzyme A)

Set: PBMC-L2-CD4+ Cytotoxic T
